Organism: Homo sapiens
Source: Enrichr library Rare Diseases AutoRIF ARCHS4 Predictions
Set type: genes associated with a disease
Resource: https://amp.pharm.mssm.edu/geneshot/

Genes (200):
RNF19B, ELF4, CYP27A1, CD68, IL10RA, GAK, CTSZ, STAB1, SRC, CCRL2, CSF1R, EMILIN2, GRK2, GAA, PIK3AP1, CCR1, PIK3R5, SLC43A2, PLEKHM2, C5AR1, TLR2, TYK2, IL1RN, PILRA, BCL3,
RPS6KA1, NCKAP1L, ARHGAP30, UNC93B1, OSCAR, SIGLEC1, ADPRH, ADORA2A, TRIM25, CH507-9B2.1, RAB20, CAPG, IFNGR2, IRF5, GMIP, APOBR, GRN, CTSD, HLA-B, FERMT3, MAPKAPK2, LAP3, STXBP2, ANXA11, MYO9B,
NUCB1, CTSA, TRAF1, ARHGEF2, ITGAX, EFHD2, IFI30, EHBP1L1, RAPGEF1, CD4, RHOG, TYMP, SLAMF7, CTDSP1, SQOR, HLA-A, SPHK1, HLA-E, TGFB1, CTSH, STAT5A, ARRB2, SLC15A3, OGFR, PARP10,
CYTH1, PRKCD, STX11, PPP1R18, RIN3, FTL, TNFRSF14, ARAP1, VASP, GRINA, LILRB4, SIGLEC9, TNIP1, TICAM1, PSAP, ARHGAP31, TYROBP, RAB7B, SBNO2, RELB, LILRB1, NOD2, GPSM3, LILRB2, C1QA,
HELZ2, RAB35, CLCN7, GNAI2, HCLS1, MGAT1, TPP1, CEBPB, CD14, METRNL, ZNF710, MAN2B1, RAB5C, STAT6, TOM1, CYTH4, GRAMD1A, NINJ1, CSK, CREG1, USF2, TMEM127, ELL, LAPTM5, DHX58,
LITAF, MMP19, PIM3, AP5B1, ABCD1, CHMP4B, NADK, HCK, PTPN6, NFKB1, SH3BP1, LYN, SPI1, STK40, FMNL1, KLF13, SLC2A6, CCR5, TNFAIP2, THEMIS2, GBP2, CAPZB, FCGRT, PLAUR, TAP1,
FCER1G, FBRS, TMBIM1, PLEKHO2, IL4R, C3AR1, WAS, TBC1D2B, CD163, TLN1, CD40, PLEKHO1, PFKFB3, NPL, ACSL1, MOB3C, C1QC, CXCL16, VAV1, ICAM1, MAP2K3, CD274, TCIRG1, SIRPA, NCF2,
WDR81, SUN2, SEPTIN9, NFKB2, GPR84, CTSS, MYO1G, ZC3H12A, LAMP1, NFKBIE, CTSB, TNFRSF1B, LILRB3, PTPN1, ADAM8, AMPD3, LGALS9, CYBA, ISY1-RAB43, LCP1, PPM1M, EHD1, GM2A, FURIN, MSC

Set: Diphtheria
